Transcription factor: T box
Caenorhabditis elegans, WormCat

Genes (21):
- tbx-2 (T-box protein 2)
- tbx-33 (Putative T-box protein 33)
- tbx-9 (T-box transcription factor tbx-9)
- tbx-40 (Putative T-box protein 40)
- tbx-31 (Putative T-box protein 31)
- tbx-41 (Putative T-box protein 41)
- sea-1 (T-box transcription factor 18)
- tbx-30 (Putative T-box protein 30/42)
- tbx-43 (T-box domain-containing protein)
- tbx-32 (Putative T-box protein 32)
- tbx-7 (Putative T-box protein 7)
- tbx-38 (T-box protein 38)
- tbx-8 (T-box transcription factor tbx-8)
- tbx-37 (T-box protein 37)
- tbx-11 (Putative T-box protein 11)
- tbx-35 (T-box transcription factor tbx-35)
- tbx-34 (Putative T-box protein 34)
- tbx-36 (Putative T-box protein 36)
- mls-1 (T-box transcription factor mls-1)
- tbx-39 (Putative T-box protein 39)
- tbx-42 (Putative T-box protein 30/42)
